Organism: Bos taurus
Source: Gene Ontology annotations
Aspect: cellular component
Evidence codes: IBA biological aspect of ancestor; IEA electronic annotation

Genes annotated directly (1):
- ITGA1: part of, IBA; IEA

GO term: integrin alpha1-beta1 complex
An integrin complex that comprises one alpha1 subunit and one beta1 subunit.
Identifier: GO:0034665
Synonyms: alpha1-beta1 integrin complex; VLA-1 complex
Parent terms: is a integrin complex
